# negative regulation of SNARE complex assembly (GO:0035544)

Organism: Homo sapiens
Source: miEAA, GO Annotations indirect mature

microRNAs (88):
hsa-miR-124-3p, hsa-miR-125a-3p, hsa-miR-1262, hsa-miR-1281, hsa-miR-1293, hsa-miR-133a-3p, hsa-miR-149-3p, hsa-miR-15b-3p, hsa-miR-17-5p, hsa-miR-183-3p, hsa-miR-185-5p, hsa-miR-2052, hsa-miR-2113, hsa-miR-218-5p, hsa-miR-29b-1-5p, hsa-miR-3065-5p, hsa-miR-30a-5p, hsa-miR-3148, hsa-miR-3154, hsa-miR-3175, hsa-miR-3194-5p, hsa-miR-323a-5p, hsa-miR-324-3p, hsa-miR-363-5p, hsa-miR-3661,
hsa-miR-3934-5p, hsa-miR-4256, hsa-miR-4281, hsa-miR-4292, hsa-miR-4306, hsa-miR-4428, hsa-miR-4452, hsa-miR-4455, hsa-miR-4483, hsa-miR-4530, hsa-miR-4533, hsa-miR-4644, hsa-miR-4669, hsa-miR-4675, hsa-miR-4690-3p, hsa-miR-4701-3p, hsa-miR-4716-3p, hsa-miR-4723-5p, hsa-miR-4725-5p, hsa-miR-4728-5p, hsa-miR-4741, hsa-miR-4747-5p, hsa-miR-4750-3p, hsa-miR-4772-5p, hsa-miR-483-5p,
hsa-miR-495-3p, hsa-miR-500a-3p, hsa-miR-504-5p, hsa-miR-5087, hsa-miR-5193, hsa-miR-5196-5p, hsa-miR-5685, hsa-miR-5688, hsa-miR-5698, hsa-miR-609, hsa-miR-6124, hsa-miR-631, hsa-miR-6736-5p, hsa-miR-6741-5p, hsa-miR-6742-3p, hsa-miR-6745, hsa-miR-6756-5p, hsa-miR-6766-5p, hsa-miR-6772-5p, hsa-miR-6776-5p, hsa-miR-6785-5p, hsa-miR-6791-3p, hsa-miR-6791-5p, hsa-miR-6794-5p, hsa-miR-6795-5p,
hsa-miR-6825-5p, hsa-miR-6829-3p, hsa-miR-6870-5p, hsa-miR-6873-5p, hsa-miR-6883-5p, hsa-miR-6887-5p, hsa-miR-7111-5p, hsa-miR-7515, hsa-miR-764, hsa-miR-7977, hsa-miR-8080, hsa-miR-93-3p, hsa-miR-9500
